Phenotype: Hyperpigmentation of the skin
Species: Homo sapiens
Database: Human Phenotype Ontology gene annotations
Description: A darkening of the skin related to an increase in melanin production and deposition.
Identifier: HP:0000953
Synonyms: Cutaneous hyperpigmentation; Hyperpigmented lesion; Increased skin pigmentation; Patchy darkened skin; Skin hyperpigmentation
Parent terms: is a Abnormal skin pigmentation
Child terms with annotated genes: Hyperpigmentation in sun-exposed areas (7); Irregular hyperpigmentation (246); Generalized hyperpigmentation (41); Progressive hyperpigmentation (2); Mixed hypo- and hyperpigmentation of the skin (14); Hypertrichotic hyperpigmented patch (1); Pretibial plaque (2)

Genes with this phenotype in their diseases (103):
- PTBP1 (polypyrimidine tract binding protein 1): STAD syndrome (OMIM:621495, 1/1)
- RIT1 (Ras like without CAAX 1): Noonan syndrome 8 (OMIM:615355, 9/21)
- AIRE (autoimmune regulator): Autoimmune polyendocrinopathy type 1 (ORPHA:3453, frequent)
- SDHC (succinate dehydrogenase complex subunit C): gastrointestinal stromal tumor (OMIM:606764)
- PPOX (protoporphyrinogen oxidase): Variegate porphyria (ORPHA:79473, occasional)
- SLC40A1 (solute carrier family 40 member 1): hemochromatosis type 4 (OMIM:606069, 2/20)
- SMG8 (SMG8 nonsense mediated mRNA decay factor): Alzahrani-Kuwahara syndrome (OMIM:619268, 2/9)
- POU2AF1 (POU class 2 homeobox associating factor 1): Primary biliary cholangitis (ORPHA:186, very frequent)
- HCCS (holocytochrome c synthase): Microphthalmia with linear skin defects syndrome (ORPHA:2556, very frequent)
- ATRX (ATRX chromatin remodeler): Cushing disease (ORPHA:96253, frequent)
- BRAF (B-Raf proto-oncogene, serine/threonine kinase): cardiofaciocutaneous syndrome 1 (OMIM:115150, 6/17); Cushing disease (ORPHA:96253, frequent)
- HMGA2 (high mobility group AT-hook 2): 12q14 microdeletion syndrome (ORPHA:94063, frequent)
- SDHB (succinate dehydrogenase complex iron sulfur subunit B): gastrointestinal stromal tumor (OMIM:606764)
- HBB (hemoglobin subunit beta): Beta-thalassemia major (ORPHA:231214, frequent); Unstable beta globin chain variant disease (ORPHA:231226, occasional)
- PANK2 (pantothenate kinase 2): pantothenate kinase-associated neurodegeneration (OMIM:234200)
- AAAS (aladin WD repeat nucleoporin): triple-A syndrome (OMIM:231550)
- TNFSF15 (TNF superfamily member 15): Primary biliary cholangitis (ORPHA:186, very frequent)
- CYP11A1 (cytochrome P450 family 11 subfamily A member 1): Congenital adrenal insufficiency with 46, XY sex reversal OR 46,XY disorder of sex development-adrenal insufficiency due to CYP11A1 deficiency (OMIM:613743)
- IL12RB1 (interleukin 12 receptor subunit beta 1): Primary biliary cholangitis (ORPHA:186, very frequent)
- RECQL4 (RecQ like helicase 4): Rothmund-Thomson syndrome type 2 (ORPHA:221016, very frequent)
- SEC23A (SEC23 homolog A, COPII component): Craniolenticulosutural dysplasia (ORPHA:50814, frequent)
- TGM5 (transglutaminase 5): Acral peeling skin syndrome (ORPHA:263534, occasional)
- SLC29A3 (solute carrier family 29 member 3): H syndrome (OMIM:602782, 9/12); H syndrome (ORPHA:168569, very frequent)
- SGPL1 (sphingosine-1-phosphate lyase 1): nephrotic syndrome 14 (OMIM:617575, 8/8)
- PIK3CD (phosphatidylinositol-4,5-bisphosphate 3-kinase catalytic subunit delta): Combined immunodeficiency with facio-oculo-skeletal anomalies (ORPHA:221139, frequent)
- CPOX (coproporphyrinogen oxidase): harderoporphyria (OMIM:618892)
- KRT5 (keratin 5): Epidermolysis bullosa simplex with circinate migratory erythema (ORPHA:158681, frequent); Autosomal recessive generalized epidermolysis bullosa simplex (ORPHA:89838, occasional); Autosomal dominant generalized epidermolysis bullosa simplex, severe form (ORPHA:79396, frequent)
- MCM4 (minichromosome maintenance complex component 4): primary immunodeficiency with natural-killer cell deficiency and adrenal insufficiency (OMIM:609981, 5/8)
- HRAS (HRas proto-oncogene, GTPase): Costello syndrome (OMIM:218040)
- BMP2 (bone morphogenetic protein 2): hemochromatosis type 1 (OMIM:235200)
- SLC27A4 (solute carrier family 27 member 4): ichthyosis prematurity syndrome (OMIM:608649)
- HAMP (hepcidin antimicrobial peptide): hemochromatosis type 2B (OMIM:613313, 2/2)
- SHOC2 (SHOC2 leucine rich repeat scaffold protein): Noonan syndrome-like disorder with loose anagen hair 1 (OMIM:607721, 13/29)
- JAK3 (Janus kinase 3): T-B+NK- severe combined immunodeficiency due to JAK3 deficiency (ORPHA:35078, very rare)
- TXNRD2 (thioredoxin reductase 2): glucocorticoid deficiency 5 (OMIM:617825, 5/7)
- NOTCH3 (notch receptor 3): autosomal recessive cerebral arteriopathy with subcortical infarcts and leukoencephalopathy 1 (OMIM:621295, 1/15)
- NR0B1 (nuclear receptor subfamily 0 group B member 1): X-linked adrenal hypoplasia congenita (ORPHA:95702, very frequent); X-linked adrenal hypoplasia congenita (OMIM:300200, 2/10)
- MAP2K1 (mitogen-activated protein kinase kinase 1): cardiofaciocutaneous syndrome 1 (OMIM:115150, 6/17)
- COX7B (cytochrome c oxidase subunit 7B): Microphthalmia with linear skin defects syndrome (ORPHA:2556, very frequent)
- PALB2 (partner and localizer of BRCA2): Fanconi anemia complementation group N (OMIM:610832, 1/7)
- GNAS (GNAS complex locus): pituitary adenoma 3 (OMIM:617686)
- ANTXR2 (ANTXR cell adhesion molecule 2): Infantile systemic hyalinosis (ORPHA:2176, very frequent)
- APC (APC regulator of Wnt signaling pathway): familial adenomatous polyposis 1 (OMIM:175100)
- NOD2 (nucleotide binding oligomerization domain containing 2): Blau syndrome (ORPHA:90340, very frequent)
- HJV (hemojuvelin BMP co-receptor): hemochromatosis type 2A (OMIM:602390)
- FANCF (FA complementation group F): Fanconi anemia complementation group F (OMIM:603467, 1/1)
- UROD (uroporphyrinogen decarboxylase): Hepatoerythropoietic porphyria (ORPHA:95159, frequent)
- APC2 (APC regulator of Wnt signaling pathway 2): Sotos syndrome (ORPHA:821, very rare)
- USP48 (ubiquitin specific peptidase 48): Cushing disease (ORPHA:96253, frequent)
- CDH23 (cadherin related 23): Cushing disease (ORPHA:96253, frequent)
- FBN1 (fibrillin 1): Stiff skin syndrome (ORPHA:2833, frequent)
- GJA1 (gap junction protein alpha 1): autosomal dominant palmoplantar keratoderma and congenital alopecia (OMIM:104100, 1/1)
- HSD3B2 (hydroxy-delta-5-steroid dehydrogenase, 3 beta- and steroid delta-isomerase 2): Congenital adrenal hyperplasia due to 3-beta-hydroxysteroid dehydrogenase deficiency (ORPHA:90791, frequent)
- PSMB8 (proteasome 20S subunit beta 8): proteasome-associated autoinflammatory syndrome 1 (OMIM:256040)
- CYP11B1 (cytochrome P450 family 11 subfamily B member 1): congenital adrenal hyperplasia due to 11-beta-hydroxylase deficiency (OMIM:202010); Congenital adrenal hyperplasia due to 11-beta-hydroxylase deficiency (ORPHA:90795, frequent)
- PIDD1 (p53-induced death domain protein 1): intellectual developmental disorder, autosomal recessive 75, with neuropsychiatric features and variant lissencephaly (OMIM:619827, 1/12)
- NOP10 (NOP10 ribonucleoprotein): dyskeratosis congenita, autosomal recessive 1 (OMIM:224230)
- SPIB (Spi-B transcription factor): Primary biliary cholangitis (ORPHA:186, very frequent)
- LMNA (lamin A/C): Mandibuloacral dysplasia with type A lipodystrophy (ORPHA:90153, occasional)
- ANAPC1 (anaphase promoting complex subunit 1): Rothmund-Thomson syndrome type 1 (ORPHA:221008, frequent)
- FANCE (FA complementation group E): Fanconi anemia complementation group E (OMIM:600901)
- IL12A (interleukin 12A): Primary biliary cholangitis (ORPHA:186, very frequent)
- ABCD1 (ATP binding cassette subfamily D member 1): adrenoleukodystrophy (OMIM:300100)
- USP8 (ubiquitin specific peptidase 8): Cushing disease (ORPHA:96253, frequent)
- KRAS (KRas proto-oncogene, GTPase): cardiofaciocutaneous syndrome 1 (OMIM:115150, 6/17); oculoectodermal syndrome (OMIM:600268)
- KNSTRN (kinetochore localized astrin (SPAG5) binding protein): Combined immunodeficiency with facio-oculo-skeletal anomalies (ORPHA:221139, frequent)
- KIT (KIT proto-oncogene, receptor tyrosine kinase): Cutaneous mastocytoma (ORPHA:79455, occasional); gastrointestinal stromal tumor (OMIM:606764)
- BMP6 (bone morphogenetic protein 6): Symptomatic form of HFE-related hemochromatosis (ORPHA:465508, very frequent)
- CSTA (cystatin A): Acral peeling skin syndrome (ORPHA:263534, occasional)
- BTNL2 (butyrophilin like 2): Sarcoidosis (ORPHA:797, occasional)
- NR3C1 (nuclear receptor subfamily 3 group C member 1): Cushing disease (ORPHA:96253, frequent)
- MAP2K2 (mitogen-activated protein kinase kinase 2): cardiofaciocutaneous syndrome 1 (OMIM:115150, 6/17)
- LZTR1 (leucine zipper like post translational regulator 1): Noonan syndrome 10 (OMIM:616564, 5/7); Noonan syndrome 2 (OMIM:605275, 4/4)
- RBM28 (RNA binding motif protein 28): ANE syndrome (ORPHA:157954, frequent)
- NDUFB11 (NADH:ubiquinone oxidoreductase subunit B11): Microphthalmia with linear skin defects syndrome (ORPHA:2556, very frequent)
- IRF5 (interferon regulatory factor 5): Primary biliary cholangitis (ORPHA:186, very frequent)
- TNPO3 (transportin 3): Primary biliary cholangitis (ORPHA:186, very frequent)
- FANCC (FA complementation group C): Fanconi anemia complementation group C (OMIM:227645, 1/1)
- DKC1 (dyskerin pseudouridine synthase 1): dyskeratosis congenita, X-linked (OMIM:305000)
- POLH (DNA polymerase eta): Xeroderma pigmentosum variant (ORPHA:90342, very frequent)
- UROS (uroporphyrinogen III synthase): congenital erythropoietic porphyria (OMIM:263700); Congenital erythropoietic porphyria (ORPHA:79277, frequent)
- TP63 (tumor protein p63): ankyloblepharon-ectodermal defects-cleft lip/palate syndrome (OMIM:106260)
- LEMD3 (LEM domain containing 3): 12q14 microdeletion syndrome (ORPHA:94063, frequent)
- NSD1 (nuclear receptor binding SET domain protein 1): Sotos syndrome (ORPHA:821, very rare)
- HFE (homeostatic iron regulator): hemochromatosis type 1 (OMIM:235200); Symptomatic form of HFE-related hemochromatosis (ORPHA:465508, very frequent)
- SNRPN (small nuclear ribonucleoprotein polypeptide N): Prader-Willi syndrome due to translocation (ORPHA:177907, occasional)
- GATA1 (GATA binding protein 1): Congenital erythropoietic porphyria (ORPHA:79277, frequent)
- GJB6 (gap junction protein beta 6): Clouston syndrome (OMIM:129500); Hidrotic ectodermal dysplasia (ORPHA:189, occasional)
- MRAP (melanocortin 2 receptor accessory protein): glucocorticoid deficiency 2 (OMIM:607398, 1/1)
- HLA-DRB1 (major histocompatibility complex, class II, DR beta 1): Sarcoidosis (ORPHA:797, occasional)
- TP53 (tumor protein p53): Cushing disease (ORPHA:96253, frequent)
- GBA1 (glucosylceramidase beta 1): Gaucher disease type I (OMIM:230800)
- RPS27 (ribosomal protein S27): Diamond-Blackfan anemia 17 (OMIM:617409)
- NF2 (NF2, moesin-ezrin-radixin like (MERLIN) tumor suppressor): Full NF2-related schwannomatosis (ORPHA:637, occasional)
- TFR2 (transferrin receptor 2): hemochromatosis type 3 (OMIM:604250, 4/7)
- MC2R (melanocortin 2 receptor): glucocorticoid deficiency 1 (OMIM:202200)
- MMEL1 (membrane metalloendopeptidase like 1): Primary biliary cholangitis (ORPHA:186, very frequent)
- ALAS2 (5'-aminolevulinate synthase 2): X-linked sideroblastic anemia (ORPHA:75563, occasional)
- NHP2 (NHP2 ribonucleoprotein): dyskeratosis congenita, autosomal recessive 1 (OMIM:224230)
- ADH5 (alcohol dehydrogenase 5 (class III), chi polypeptide): AMED syndrome, digenic (OMIM:619151, 4/7)
- AEBP1 (AE binding protein 1): Ehlers-Danlos syndrome, classic-like, 2 (OMIM:618000, 1/3)
- ZMPSTE24 (zinc metallopeptidase STE24): Mandibuloacral dysplasia with type B lipodystrophy (ORPHA:90154, frequent)
- KRT14 (keratin 14): Autosomal recessive generalized epidermolysis bullosa simplex (ORPHA:89838, occasional); Autosomal dominant generalized epidermolysis bullosa simplex, severe form (ORPHA:79396, frequent)

Further genes annotated to more specific terms (238):
POLA1 SLC6A19 XRCC2 NF1 CAPRIN1 NDC1 KDSR SMARCAD1 MMP2 SMS IRF4 CTC1 PLEC BUB1 MLH1 DHX30 GJB3 FERMT1 ERCC1 CHD8 GINS3 KMT2D NCF1 SRD5A3 AKT1
RFWD3 H4C5 CYBC1 ESCO2 SOX10 CYBB TRIP13 FANCB PIGN PHIP C1R PTPN11 PPP1CB TSC2 BUB3 BPTF PORCN TAF4 STEAP3 STAR ATP6V1B2 KDM6B LYST MDGA2 DPP9
IL6 CTLA4 MC1R POGLUT1 XPA TMC6 IGF2 DNASE1L3 PTEN CD28 YWHAZ AIP CRNKL1 DSTYK DDX11 MSH2 GPR101 HGD ACTB CDK4 WASF1 PRKAR1A MYO5A MED12 GPNMB
OCA2 CDKN2B COL7A1 TP53RK KIF1B HEPACAM REV3L FANCL BANF1 KITLG ARL6IP6 SPINK5 ATP2A2 GNA11 LRRC7 TOMM7 RAD51C GNB2 SDHA FANCA C1S GMPPA POFUT1 TOP3A TMEM127
RAF1 FANCD2 CEP57 UBAP2L IRF1 NAV3 SALL4 NCF2 KCNN3 POLE CYBA FGFR1 BRIP1 GNAQ CHN1 STK11 FAAP100 TRAPPC11 HPS1 SLF2 GTF2H4 KDM5C UBR1 COL3A1 BRCA1
ERCC3 FANCG TINF2 GLB1 CIB1 INSR SMARCA2 UBE2T MAX ERCC8 RPA1 CBL TNFRSF1A RBBP8 CDKN1B ANKLE2 LBR MAFB MTOR VHL CLCN7 XPC CDKN1C KCNH1 DOT1L
SKIC2 PDE11A TSC1 BUB1B NBN COL17A1 IFNG CARD14 MAD2L2 WBP11 TYMS OSBPL2 MSH6 TNFRSF1B SLX4 ADAR MAPK1 CRIPT COPB1 SMARCAL1 GJB4 ACD IGF1 SPRED1 ERCC5
EP300 TERT PDGFRA SASH1 CREBBP NNT CACHD1 NCF4 PLXND1 RFX7 SVBP ABCC9 SET CLTRN FGFR3 RERE MAN1B1 CWC27 FANCM SKIC3 GeneID:105259599 ATM MEN1 PARN TERC
PDGFRB PSENEN UBE2A RAD51 RET TMC8 ABCB6 SLC9A1 NPM1 IDUA ACP5 ERCC6 ERCC2 USB1 WRAP53 RTEL1 TWIST2 MPV17 MAPRE2 PIK3CA PLAG1 IL7 PAX6 ERCC4 TUBB
ST3GAL5 BLM UBR5 CASR FANCI SH3PXD2B CD4 NRAS DDB2 PCNT BRCA2 KDM6A PMS2
